# PMC6308911-mmc1.xlsx-ENCODE IR IGH NGH-Unnamed 42 INSR

Organism: Homo sapiens
Source: Enrichr library Rummagene kinases
Set type: gene sets mined from supplementary tables of open-access papers
Resource: https://rummagene.com/

Genes (18):
- ACAN (aggrecan)
- CLEC3B (C-type lectin domain family 3 member B)
- CRISPLD2 (cysteine rich secretory protein LCCL domain containing 2)
- DAB1 (DAB adaptor protein 1)
- DYNC1I1 (dynein cytoplasmic 1 intermediate chain 1)
- EEF1A2 (eukaryotic translation elongation factor 1 alpha 2)
- ELMO1 (engulfment and cell motility 1)
- EZR (ezrin)
- KIT (KIT proto-oncogene, receptor tyrosine kinase)
- LIN7A (lin-7 cell polarity scaffold A)
- LRRC4C (leucine rich repeat containing 4C)
- MET (MET proto-oncogene, receptor tyrosine kinase)
- MMP17 (matrix metallopeptidase 17)
- NTN4 (netrin 4)
- OLFM2 (olfactomedin 2)
- PDE3A (phosphodiesterase 3A)
- SDK1 (sidekick cell adhesion molecule 1)
- TLR3 (toll like receptor 3)

Study: PMC6308911
